Burkholderia multivorans ATCC 17616: curated Gene Ontology annotations
Source: UniProt-GOA
Evidence codes: EXP inferred from experiment; IDA direct assay; IPI physical interaction; ISS sequence or structural similarity

L-threonine metabolic process (biological process, GO:0006566)
- ilvA (L-threonine dehydratase biosynthetic IlvA): involved in, ISS

L-tryptophan catabolic process (biological process, GO:0006569)
- kynA (Tryptophan 2,3-dioxygenase): involved in, ISS
- kynB (Kynurenine formamidase): involved in, ISS

glycerol metabolic process (biological process, GO:0006071)
- glpK (Glycerol kinase): involved in, ISS

plasma membrane (cellular component, GO:0005886)
- hpnN (Hopanoid transporter HpnN): located in, EXP PMID:28584102

4 iron, 4 sulfur cluster binding (molecular function, GO:0051539)
- queE (7-carboxy-7-deazaguanine synthase): enables, IDA PMID:24362703

4-hydroxyproline epimerase activity (molecular function, GO:0047580)
- prdF (3-hydroxyproline 2-epimerase): enables, IDA PMID:24980702; enables, EXP PMID:24980702

D-arabinonolactonase activity (molecular function, GO:0047815)
- BMULJ_04915 (L-fucono-1,5-lactonase): enables, EXP PMID:23214453

L-tryptophan 2,3-dioxygenase activity (molecular function, GO:0004833)
- kynA: enables, ISS

S-adenosyl-L-methionine binding (molecular function, GO:1904047)
- queE: enables, IDA PMID:24362703

arylformamidase activity (molecular function, GO:0004061)
- kynB: enables, ISS

carbon-nitrogen lyase activity (molecular function, GO:0016840)
- queE: enables, IDA PMID:24362703

glycerol kinase activity (molecular function, GO:0004370)
- glpK: enables, ISS

heme binding (molecular function, GO:0020037)
- kynA: enables, ISS

identical protein binding (molecular function, GO:0042802)
- queE: enables, IPI with UniProtKB:A0A0H3KB22 PMID:24362703

magnesium ion binding (molecular function, GO:0000287)
- queE: enables, IDA PMID:24362703

protein homodimerization activity (molecular function, GO:0042803)
- queE: enables, IDA PMID:24362703
- hemF (Oxygen-dependent coproporphyrinogen-III oxidase): enables, ISS

transaldolase activity (molecular function, GO:0004801)
- tal (Transaldolase): enables, ISS
